SW48
Homo sapiens, Harmonizome dataset COSMIC Cell Line Gene CNV Profiles

Set type: cell line
Association: gene-cell line associations by copy number variation of gene across cell lines
Measurement: copy number variation by microarray

Low copy number (3):
MIR4767, PUDP, STS
